Organism: Homo sapiens
Source: Alliance of Genome Resources disease annotations
Evidence codes: IAGP association of genotype and phenotype

Associated genes (2):
- KRT81 (keratin 81): implicated, IAGP PMID:9402962
- KRT86 (keratin 86): implicated, IAGP PMID:9241275

Associated genes: implicated, IAGP (6):
- HEPHL1 (hephaestin like 1)
- KRT75 (keratin 75)
- PADI3 (peptidyl arginine deiminase 3)
- RIPK4 (receptor interacting serine/threonine kinase 4)
- TCHH (trichohyalin)
- TGM3 (transglutaminase 3)

Further genes annotated to more specific terms (129):
DPF2, EHMT2, ABCA5, TRAF6, EDARADD, HLA-DQB1, LEF1, BCS1L, AHSG, IL4, CDSN, POC1A, ARID1B, HTRA1, PHF10, HSD11B1, CTLA4, FBXW11, HLA-DQA1, KANK2, PTPN22, GJA1, LTV1, KCNJ8, WNT10A,
EPS8L3, TWIST2, SREBF1, ATP7A, DPH2, BICRA, HRURF, DSG4, ZPR1, NFKBIA, KRT85, CST6, SKIC3, SMARCC2, ERCC2, KDM4C, DCAF17, ADAM17, BDNF, SOX18, TRPS1, ANTXR1, KRT25, DPH1, RBM28,
KDF1, TPMT, IGF1, APCDD1, SMARCA4, SMARCA2, SHOC2, EDA, SMARCB1, FGF5, HLA-B, HDAC2, KRT71, LPAR6, HDAC1, PPP1CB, EDAR, CLDN1, DPH5, RPS23, MBTPS2, MX1, PRSS8, EDNRA, KDM1A,
ARID1A, ESR2, HDAC7, SMARCE1, SMARCD3, SOX4, ODC1, PNPLA7, SMARCD1, ST14, KDM4B, SNRPE, C3orf52, NANS, HR, LSS, KRT14, RPL21, KRT83, JUP, KDM5A, IL2, HOXC13, VDR, ABCC9,
ATP7B, FOXE1, DLX3, FAR2, FOXN1, IKBKG, CCHCR1, DSC3, H6PD, LIPH, DSP, LOX, SOX11, BTRC, ARID2, DNMT1, SKIC2, ALX4, KRT74, PNPLA6, IL1RN, SLC25A24, SMARCD2, IL18, TRPV3,
CDH3, KDM4A, NOTCH4, SMARCC1

Disease: hair disease
An integumentary system disease that is located in hair.
Identifier: DOID:421
Synonyms: hair diseases
Parent terms: is a integumentary system disease; is a skin disease
Child terms with annotated genes: monilethrix (3); Bamforth-Lazarus syndrome (1); Bjornstad syndrome (1); brachycephaly, trichomegaly, and developmental delay (1); inflammatory poikiloderma with hair abnormalities and acral keratoses (1); trichorhinophalangeal syndrome type III (1); Naxos disease (2); trichohepatoenteric syndrome (2); trichodontoosseous syndrome (1); familial isolated trichomegaly (1); familial woolly hair syndrome (4); pure hair and nail ectodermal dysplasia (3); photosensitive trichothiodystrophy 1 (1); trichorhinophalangeal syndrome type I (1); Menkes disease (5); hypertrichosis (23); hypotrichosis (83); Hirsutism (4)
